Benign Neonatal Epilepsy, 1
Homo sapiens, Rat Genome Database disease ontology annotations

Identifier: DOID:9006888
Synonyms: Convulsions, Benign Familial Neonatal, 1
Parent terms: is a benign neonatal seizures
Child terms with annotated genes: Benign Familial Neonatal Seizures, 1 (4)
Evidence codes: IAGP association of genotype and phenotype

Genes annotated directly (1):
- KCNQ2 (potassium voltage-gated channel subfamily Q member 2): IAGP from ClinVar; IAGP from ClinVar PMID:11690625; IAGP from ClinVar PMID:12742592; 10 more

Further genes annotated to more specific terms (3):
- SCN2A (sodium voltage-gated channel alpha subunit 2)
- ATP1A3 (ATPase Na+/K+ transporting subunit alpha 3)
- NEXMIF (neurite extension and migration factor)
